Gene set: Transcription factor CBF/NF-Y/archaeal histone
Species: Homo sapiens
Database: Harmonizome dataset InterPro Predicted Protein Domain Annotations
Link: https://www.ebi.ac.uk/interpro/entry/IPR003958
Set type: protein domain
Association: protein-protein domain associations by sequence similarity to domain signatures
Measurement: association by computational motif search

Genes (7):
- POLE4 (DNA polymerase epsilon 4, accessory subunit)
- NFYB (nuclear transcription factor Y subunit beta)
- POLE3 (DNA polymerase epsilon 3, accessory subunit)
- NFYC (nuclear transcription factor Y subunit gamma)
- DR1 (down-regulator of transcription 1)
- CHRAC1 (chromatin accessibility complex subunit 1)
- DRAP1 (DR1 associated protein 1)
